retinal metabolic process
Homo sapiens, Harmonizome dataset GO Biological Process Annotations 2015

The chemical reactions and pathways involving retinal, a compound that plays an important role in the visual process in most vertebrates. In the retina, retinal combines with opsins to form visual pigments. Retinal is one of the forms of vitamin A. (Gene Ontology, GO_0042574)

Link: http://amigo.geneontology.org/amigo/term/GO:0042574
Set type: biological process

Genes (13):
- AKR1C3 (aldo-keto reductase family 1 member C3)
- ALDH1A2 (aldehyde dehydrogenase 1 family member A2)
- SDR16C5 (short chain dehydrogenase/reductase family 16C member 5)
- ALDH1A3 (aldehyde dehydrogenase 1 family member A3)
- CYP1B1 (cytochrome P450 family 1 subfamily B member 1)
- RDH10 (retinol dehydrogenase 10)
- RPE65 (retinoid isomerohydrolase RPE65)
- BCO2 (beta-carotene oxygenase 2)
- ALDH8A1 (aldehyde dehydrogenase 8 family member A1)
- RDH11 (retinol dehydrogenase 11)
- RBP4 (retinol binding protein 4)
- AKR1C1 (aldo-keto reductase family 1 member C1)
- BCO1 (beta-carotene oxygenase 1)
